microRNA set: FOXK1
Species: Homo sapiens
Database: miEAA, miRTarBase mature

microRNAs (255):
hsa-let-7b-5p hsa-miR-103b hsa-miR-106a-5p hsa-miR-106b-5p hsa-miR-1199-3p hsa-miR-1229-3p hsa-miR-1251-3p hsa-miR-1252-5p hsa-miR-127-5p hsa-miR-1273h-5p hsa-miR-1304-3p hsa-miR-1307-3p hsa-miR-1324 hsa-miR-134-3p hsa-miR-137-3p hsa-miR-140-3p hsa-miR-149-3p hsa-miR-149-5p hsa-miR-150-5p hsa-miR-1537-3p hsa-miR-155-5p hsa-miR-15a-5p hsa-miR-15b-5p hsa-miR-16-5p hsa-miR-17-3p
hsa-miR-17-5p hsa-miR-186-3p hsa-miR-186-5p hsa-miR-1908-3p hsa-miR-1914-3p hsa-miR-1915-3p hsa-miR-195-5p hsa-miR-198 hsa-miR-203a-3p hsa-miR-20a-5p hsa-miR-20b-5p hsa-miR-2116-3p hsa-miR-2117 hsa-miR-218-5p hsa-miR-22-3p hsa-miR-25-5p hsa-miR-26b-3p hsa-miR-302a-3p hsa-miR-302b-3p hsa-miR-302c-3p hsa-miR-302d-3p hsa-miR-302e hsa-miR-30b-3p hsa-miR-3136-3p hsa-miR-3160-3p
hsa-miR-3177-3p hsa-miR-3180 hsa-miR-3180-3p hsa-miR-3184-5p hsa-miR-3192-5p hsa-miR-3196 hsa-miR-329-3p hsa-miR-340-3p hsa-miR-3609 hsa-miR-362-3p hsa-miR-3648 hsa-miR-3650 hsa-miR-3657 hsa-miR-3665 hsa-miR-3677-5p hsa-miR-3688-3p hsa-miR-3689a-3p hsa-miR-3689b-3p hsa-miR-3689c hsa-miR-3689d hsa-miR-3692-3p hsa-miR-3714 hsa-miR-372-3p hsa-miR-373-3p hsa-miR-376a-3p
hsa-miR-376b-3p hsa-miR-3908 hsa-miR-3934-5p hsa-miR-3978 hsa-miR-423-5p hsa-miR-424-5p hsa-miR-425-3p hsa-miR-4253 hsa-miR-4257 hsa-miR-4269 hsa-miR-4273 hsa-miR-4279 hsa-miR-4284 hsa-miR-4285 hsa-miR-432-3p hsa-miR-4446-3p hsa-miR-4455 hsa-miR-4466 hsa-miR-4485-5p hsa-miR-4487 hsa-miR-4492 hsa-miR-4495 hsa-miR-4498 hsa-miR-4501 hsa-miR-4504
hsa-miR-4505 hsa-miR-4510 hsa-miR-4524a-3p hsa-miR-4524a-5p hsa-miR-4524b-3p hsa-miR-4524b-5p hsa-miR-4533 hsa-miR-4537 hsa-miR-455-3p hsa-miR-4632-3p hsa-miR-4638-5p hsa-miR-4640-3p hsa-miR-4669 hsa-miR-4675 hsa-miR-4681 hsa-miR-4687-3p hsa-miR-4694-3p hsa-miR-4713-5p hsa-miR-4726-3p hsa-miR-4728-5p hsa-miR-4731-5p hsa-miR-4736 hsa-miR-4741 hsa-miR-4747-5p hsa-miR-4749-3p
hsa-miR-4764-5p hsa-miR-4772-3p hsa-miR-490-3p hsa-miR-497-3p hsa-miR-497-5p hsa-miR-5001-5p hsa-miR-503-5p hsa-miR-5089-5p hsa-miR-512-3p hsa-miR-5186 hsa-miR-5194 hsa-miR-5196-5p hsa-miR-519d-3p hsa-miR-520a-3p hsa-miR-520b-3p hsa-miR-520c-3p hsa-miR-520d-3p hsa-miR-520e-3p hsa-miR-520g-3p hsa-miR-520h hsa-miR-526b-3p hsa-miR-532-3p hsa-miR-542-3p hsa-miR-548a-5p hsa-miR-548ab
hsa-miR-548ad-5p hsa-miR-548ae-5p hsa-miR-548ah-5p hsa-miR-548ak hsa-miR-548am-5p hsa-miR-548ap-5p hsa-miR-548aq-5p hsa-miR-548ar-5p hsa-miR-548as-5p hsa-miR-548at-3p hsa-miR-548au-5p hsa-miR-548av-5p hsa-miR-548ay-3p hsa-miR-548ay-5p hsa-miR-548b-5p hsa-miR-548bb-5p hsa-miR-548c-5p hsa-miR-548d-5p hsa-miR-548h-5p hsa-miR-548i hsa-miR-548j-5p hsa-miR-548k hsa-miR-548l hsa-miR-548o-5p hsa-miR-548w
hsa-miR-548y hsa-miR-558 hsa-miR-5589-3p hsa-miR-5589-5p hsa-miR-559 hsa-miR-561-5p hsa-miR-5681a hsa-miR-5681b hsa-miR-5692a hsa-miR-5692b hsa-miR-5692c hsa-miR-5693 hsa-miR-570-3p hsa-miR-5701 hsa-miR-5787 hsa-miR-605-3p hsa-miR-6078 hsa-miR-609 hsa-miR-6127 hsa-miR-6129 hsa-miR-6130 hsa-miR-6133 hsa-miR-6134 hsa-miR-615-3p hsa-miR-619-5p
hsa-miR-630 hsa-miR-646 hsa-miR-6499-3p hsa-miR-6506-5p hsa-miR-651-3p hsa-miR-6516-5p hsa-miR-658 hsa-miR-663b hsa-miR-6715b-5p hsa-miR-6724-5p hsa-miR-6734-5p hsa-miR-6738-5p hsa-miR-6740-3p hsa-miR-6741-3p hsa-miR-6741-5p hsa-miR-675-5p hsa-miR-6758-3p hsa-miR-6760-5p hsa-miR-6764-5p hsa-miR-6770-5p hsa-miR-6772-5p hsa-miR-6773-5p hsa-miR-6776-5p hsa-miR-6779-5p hsa-miR-6780a-5p
hsa-miR-6785-5p hsa-miR-6790-3p hsa-miR-6799-5p hsa-miR-6807-5p hsa-miR-6808-5p hsa-miR-6816-5p hsa-miR-6820-5p hsa-miR-6827-3p hsa-miR-6830-5p hsa-miR-6838-5p hsa-miR-6840-3p hsa-miR-6851-5p hsa-miR-6862-5p hsa-miR-6883-5p hsa-miR-6887-3p hsa-miR-6890-3p hsa-miR-6893-5p hsa-miR-7108-3p hsa-miR-7114-5p hsa-miR-7155-3p hsa-miR-7156-5p hsa-miR-762 hsa-miR-764 hsa-miR-7843-3p hsa-miR-7851-3p
hsa-miR-8054 hsa-miR-8485 hsa-miR-93-5p hsa-miR-940 hsa-miR-944
